Organism: Homo sapiens
Source: Harmonizome dataset HMDB Metabolites of Enzymes
Set type: metabolite
Association: protein-metabolite associations by manual literature curation
Measurement: association by literature curation

Genes (34):
APOE, LIPG, PNLIPRP1, LPL, CES1, DGAT1, CPT1B, CEL, APOA4, APOB, MGLL, PLB1, MTTP, DGAT2, SLC27A1, MOGAT3, PNLIP, PNPLA3, APOA5, CPT1A, LIPC, APOA1, PNLIPRP2, CETP, PNPLA4,
APOC3, MOGAT2, P4HB, MOGAT1, LIPF, LIPA, LIPE, CPT2, CD36

Gene list: TG(18:0/18:3(9Z,12Z,15Z)/24:1(15Z))
Link: http://www.hmdb.ca/metabolites/HMDB45300
